Organism: Homo sapiens
Source: Gene Ontology annotations
Aspect: biological process
Evidence codes: IEA electronic annotation; IMP mutant phenotype

Genes annotated directly (2):
- SH3GL1 (SH3 domain containing GRB2 like 1, endophilin A2): involved in, IEA
- VPS4A (vacuolar protein sorting 4 homolog A): involved in, IMP PMID:15075231

Further genes annotated to more specific terms (7):
CLTA, CLTB, CLTC, DNAJC6, GAK, HSPA8, SYNJ1

GO term: vesicle uncoating
The disaggregation of a vesicle coat into its constituent components, resulting in removal of the protein coat from a transport vesicle. Uncoating occurs after vesicle budding and can be coupled to vesicle docking and fusion with the target membrane.
Identifier: GO:0072319
Synonyms: vesicle coat disassembly
Parent terms: is a protein-containing complex disassembly; part of vesicle-mediated transport
Child terms with annotated genes: clathrin coat disassembly (7)
